Organism: Homo sapiens
Source: Enrichr library Jensen DISEASES
Set type: genes associated with a disease
Resource: http://diseases.jensenlab.org/

Genes (10):
ANKRD46, CD40LG, CD79A, CLEC3A, EPRS1, GNPTAB, IL10, LNX2, RAB24, RTP4

Gene list: Q fever
